Disease: tetralogy of Fallot
Species: Rattus norvegicus
Database: Rat Genome Database disease ontology annotations
Description: A combination of congenital heart defects consisting of four key features including VENTRICULAR SEPTAL DEFECTS; PULMONARY STENOSIS; RIGHT VENTRICULAR HYPERTROPHY; and a dextro-positioned AORTA. In this condition, blood from both ventricles (oxygen-rich and oxygen-poor) is pumped into the body often causing CYANOSIS.
Identifier: DOID:6419
Synonyms: Fallot's tetralogy; Fallot tetralogy; TOF; Ventricular septal defect with pulmonary stenosis or atresia, dextraposition of aorta, and hypertrophy of right ventricle
Parent terms: is a ventricular septal defect; is a pulmonary valve stenosis; is a Right Ventricular Hypertrophy; is a Overriding Aorta
Child terms with annotated genes: Congenital Heart Defects, Multiple Types, 7 (1)
Evidence codes: ISO sequence orthology; ISS sequence or structural similarity

Genes annotated directly (53):
- Actn2 (actinin alpha 2): ISO from ClinVar PMID:20022194
- Ankrd11 (ankyrin repeat domain 11): ISO from ClinVar PMID:25741868
- Apob (apolipoprotein B): ISO from ClinVar PMID:1431583
- Camk2a (calcium/calmodulin-dependent protein kinase II alpha): ISO from ClinVar PMID:25741868
- Cfc1 (cryptic, EGF-CFC family member 1): ISO PMID:24479926
- Chd7 (chromodomain helicase DNA binding protein 7): ISO from ClinVar PMID:16169932
- Creld1 (CRELD disulfide isomerase 1): ISO from ClinVar PMID:25741868
- Ctnnb1 (catenin beta 1): ISO from ClinVar PMID:23033978
- Ep300 (EP300 lysine acetyltransferase): ISO from ClinVar PMID:25741868
- Ephb4 (EPH receptor B4): ISO from ClinVar PMID:19597493
- Flna (filamin A): ISO from ClinVar PMID:28492532
- Flnc (filamin C): ISO from ClinVar PMID:27908349
- Flt4 (Fms related receptor tyrosine kinase 4): ISO from CTD PMID:28991257
- Foxc1 (forkhead box C1): ISO from CTD PMID:25093829
- Foxc2 (forkhead box C2): ISO from CTD PMID:25093829
- Foxh1 (forkhead box H1): ISO from CTD PMID:25093829
- Gata4 (GATA binding protein 4): ISO from CTD; ISO from OMIM; ISO from ClinVar PMID:17576681
- Gata5 (GATA binding protein 5): ISO PMID:23289003
- Gata6 (GATA binding protein 6): ISO from CTD; ISO from OMIM; ISO from ClinVar PMID:25741868
- Gdf1 (growth differentiation factor 1): ISO from CTD PMID:17924340
- Gja1 (gap junction protein, alpha 1): ISO PMID:16010294
- Gja5 (gap junction protein, alpha 5): ISO PMID:22199024; ISS from MouseDO
- Hand2 (heart and neural crest derivatives expressed 2): ISO from CTD PMID:25093829
- Hdac2 (histone deacetylase 2): ISO from ClinVar PMID:11302704
- Hey2 (hes-related family bHLH transcription factor with YRPW motif 2): ISO from ClinVar PMID:25741868; ISS from MouseDO
- Hira (histone cell cycle regulator): ISO from ClinVar PMID:25741868; ISO PMID:27748330
- Irx4 (iroquois homeobox 4): ISO from ClinVar PMID:25741868
- Itsn1 (intersectin 1): ISO from ClinVar PMID:32641753
- Jag1 (jagged canonical Notch ligand 1): ISO from OMIM; ISO from ClinVar PMID:10220506; ISO from CTD PMID:11152664; 1 more
- Kat7 (lysine acetyltransferase 7): ISO from ClinVar PMID:25741868
- Kdm1a (lysine demethylase 1A): ISO from ClinVar PMID:25741868
- Kif1a (kinesin family member 1A): ISO from ClinVar PMID:25741868
- Kmt2d (lysine methyltransferase 2D): ISO from ClinVar PMID:20711175
- Map3k7 (mitogen activated protein kinase kinase kinase 7): ISO from ClinVar PMID:25741868
- Mthfd1 (methylenetetrahydrofolate dehydrogenase, cyclohydrolase and formyltetrahydrofolate synthetase 1): susceptibility, ISO PMID:18767138
- Mthfr (methylenetetrahydrofolate reductase): susceptibility, ISO PMID:22868813
- Mybpc3 (myosin binding protein C3): ISO from ClinVar PMID:19150014
- Nipbl (NIPBL, cohesin loading factor): ISO from ClinVar PMID:15318302
- Nkx2-5 (NK2 homeobox 5): ISO from CTD; ISO from OMIM; ISO from ClinVar PMID:10587520; 2 more
- Notch1 (notch receptor 1): ISO from ClinVar PMID:19597493
- Nrp1 (neuropilin 1): susceptibility, ISO PMID:29432830
- Ovol2 (ovo-like zinc finger 2): ISO from ClinVar PMID:25741868
- Pms2 (PMS1 homolog 2, mismatch repair system component): ISO from ClinVar PMID:21376568
- Ptpn11 (protein tyrosine phosphatase, non-receptor type 11): susceptibility, ISO PMID:22503907
- Robo1 (roundabout guidance receptor 1): ISO from ClinVar PMID:25741868
- Sall1 (spalt-like transcription factor 1): ISO from ClinVar PMID:25741868
- Slc39a14 (solute carrier family 39 member 14): ISO from ClinVar PMID:25741868
- Smarca4 (SWI/SNF related BAF chromatin remodeling complex subunit ATPase 4): ISO from ClinVar PMID:25741868
- Tbx1 (T-box transcription factor 1): ISO from OMIM; ISO from ClinVar PMID:17576681; ISO from CTD PMID:25093829
- Tbx20 (T-box transcription factor 20): ISO PMID:18275040; ISO PMID:31138201
- Tpm1 (tropomyosin 1): ISO from ClinVar PMID:28359939
- Zfpm2 (zinc finger protein, multitype 2): ISO from CTD; ISO from OMIM; ISO PMID:14517948; 3 more
- Zmym2 (zinc finger MYM-type containing 2): ISO from ClinVar PMID:25741868

Genes annotated directly: ISO from ClinVar (9):
Amotl1, Bmp7, Chd8, Kdr, Med13l, mt-Co1, mt-Co2, mt-Co3, Taf1

Genes annotated directly: ISS from MouseDO (9):
Bmp10, Phc1, Cited2, Fgf8, Mks1, Dnah5, Dock1, Ntf3, Invs
